Organism: Xenopus laevis
Source: Gene Ontology annotations
Aspect: molecular function
Evidence codes: IEA electronic annotation

Genes annotated directly: enables, IEA (5):
- kyat3.L (kynurenine aminotransferase 3 L homeolog)
- aadat.L (aminoadipate aminotransferase L homeolog)
- kyat1.L (kynurenine aminotransferase 1 L homeolog)
- aadat.S (aminoadipate aminotransferase S homeolog)
- kyat3.S (kynurenine aminotransferase 3 S homeolog)

GO term: L-kynurenine:2-oxoglutarate transaminase activity
Catalysis of the reaction: 2-oxoglutarate + L-kynurenine = H2O + kynurenate + L-glutamate. The product 4-(2-aminophenyl)-2,4-dioxobutanoate is converted into kynurenate by a spontaneous reaction. Also acts on 3-hydroxykynurenine to form xanthurenate.
Identifier: GO:0016212
Synonyms: kynurenine-oxoglutarate aminotransferase activity; kynurenine-oxoglutarate transaminase activity
Parent terms: is a transaminase activity
